Phenotype: dual inferior vena cava
Species: Mus musculus
Database: Mouse Genome Informatics, Mammalian Phenotype annotations of single-gene genotypes
Description: presence of two inferior vena cavae, often resulting from the persistence of both supracardinal veins during development; the two structures may be symmetric or asymmetric but typically join together at the renal vein
Identifier: MP:0011683
Synonyms: congenital duplicated inferior vena cava; double inferior vena cava; double IVC; dual inferior vena cavae; duplicated inferior vena cava
Parent terms: is a abnormal inferior vena cava morphology

Genes whose perturbation gives this phenotype (40):
- 1700067K01Rik (RIKEN cDNA 1700067K01 gene): 1700067K01Rik<tm2a(KOMP)Wtsi>/1700067K01Rik<tm2a(KOMP)Wtsi>
- Adamts3 (ADAM metallopeptidase with thrombospondin type 1 motif 3): Adamts3<tm1b(KOMP)Wtsi>/Adamts3<tm1b(KOMP)Wtsi>
- Adcy9 (adenylate cyclase 9): Adcy9<tm1b(EUCOMM)Wtsi>/Adcy9<tm1b(EUCOMM)Wtsi>
- Anks6 (ankyrin repeat and sterile alpha motif domain containing 6): Anks6<b2b1801.1Clo>/Anks6<b2b1801.1Clo>; Anks6<tm1b(KOMP)Wtsi>/Anks6<tm1b(KOMP)Wtsi>
- b2b1801Clo: b2b1801Clo/b2b1801Clo
- b2b1929Clo: b2b1929Clo/b2b1929Clo
- b2b2025Clo: b2b2025Clo/b2b2025Clo
- b2b2059Clo: b2b2059Clo/b2b2059Clo
- b2b2101Clo: b2b2101Clo/b2b2101Clo
- b2b2350Clo: b2b2350Clo/b2b2350Clo
- B9d2 (B9 protein domain 2): B9d2<tm1a(EUCOMM)Wtsi>/B9d2<tm1a(EUCOMM)Wtsi>
- Brd2 (bromodomain containing 2): Brd2<em1(IMPC)Wtsi>/Brd2<em1(IMPC)Wtsi>
- Ccdc39 (coiled-coil domain containing 39): Ccdc39<b2b2025.1Clo>/Ccdc39<b2b2025.1Clo>
- Celf4 (CUGBP, Elav-like family member 4): Celf4<tm1a(EUCOMM)Wtsi>/Celf4<tm1a(EUCOMM)Wtsi>
- Cep290 (centrosomal protein 290): Cep290<b2b1454Clo>/Cep290<b2b1454Clo>
- Cfap53 (cilia and flagella associated protein 53): Cfap53<em1(IMPC)Wtsi>/Cfap53<em1(IMPC)Wtsi>
- Cmip (c-Maf inducing protein): Cmip<tm1a(EUCOMM)Wtsi>/Cmip<tm1a(EUCOMM)Wtsi>
- Cog6 (component of oligomeric golgi complex 6): Cog6<tm1a(EUCOMM)Wtsi>/Cog6<tm1a(EUCOMM)Wtsi>
- Daw1 (dynein assembly factor with WDR repeat domains 1): Daw1<b2b1116Clo>/Daw1<b2b1116Clo>
- Dnaaf3 (dynein, axonemal assembly factor 3): Dnaaf3<b2b1739Clo>/Dnaaf3<b2b1739Clo>
- Dnah11 (dynein, axonemal, heavy chain 11): Dnah11<b2b1203Clo>/Dnah11<b2b1203Clo>; Dnah11<b2b1775Clo>/Dnah11<b2b1775Clo>
- Dnah5 (dynein, axonemal, heavy chain 5): Dnah5<b2b1537Clo>/Dnah5<b2b1537Clo>; Dnah5<b2b2395Clo>/Dnah5<b2b2395Clo>
- Dnai1 (dynein axonemal intermediate chain 1): Dnai1<b2b1526Clo>/Dnai1<b2b1526Clo>
- Drc1 (dynein regulatory complex subunit 1): Drc1<b2b1654Clo>/Drc1<b2b1654Clo>
- Ehbp1l1 (EH domain binding protein 1-like 1): Ehbp1l1<tm1a(EUCOMM)Wtsi>/Ehbp1l1<tm1a(EUCOMM)Wtsi>
- Flvcr2 (feline leukemia virus subgroup C cellular receptor 2): Flvcr2<tm1a(EUCOMM)Hmgu>/Flvcr2<tm1a(EUCOMM)Hmgu>
- Fuz (fuzzy planar cell polarity protein): Fuz<b2b1273Clo>/Fuz<b2b1273Clo>
- Ift27 (intraflagellar transport 27): Ift27<tm1b(EUCOMM)Hmgu>/Ift27<tm1b(EUCOMM)Hmgu> PMID:25446516
- Mybphl (myosin binding protein H-like): Mybphl<tm1b(KOMP)Wtsi>/Mybphl<tm1b(KOMP)Wtsi>
- Odad2 (outer dynein arm docking complex subunit 2): Odad2<b2b643Clo>/Odad2<b2b643Clo> PMID:23849778
- Pdgfra (platelet derived growth factor receptor, alpha polypeptide): Pdgfra<tm2Sor>/Pdgfra<tm2Sor> PMID:20071345
- Plxnd1 (plexin D1): Plxnd1<b2b553Clo>/Plxnd1<b2b553Clo>; Plxnd1<b2b1863Clo>/Plxnd1<b2b1863Clo>
- Prmt7 (protein arginine N-methyltransferase 7): Prmt7<tm1a(EUCOMM)Wtsi>/Prmt7<tm1a(EUCOMM)Wtsi>
- Psme4 (proteasome (prosome, macropain) activator subunit 4): Psme4<b2b1508Clo>/Psme4<b2b1508Clo>
- Setd5 (SET domain containing 5): Setd5<tm1a(EUCOMM)Wtsi>/Setd5<+>
- Sh3pxd2a (SH3 and PX domains 2A): Sh3pxd2a<tm1b(EUCOMM)Wtsi>/Sh3pxd2a<tm1b(EUCOMM)Wtsi>
- Tbc1d32 (TBC1 domain family, member 32): Tbc1d32<b2b2596Clo>/Tbc1d32<b2b2596Clo>
- Tent5c (terminal nucleotidyltransferase 5C): Tent5c<tm1b(KOMP)Wtsi>/Tent5c<tm1b(KOMP)Wtsi>
- Trappc9 (trafficking protein particle complex 9): Trappc9<tm1a(EUCOMM)Wtsi>/Trappc9<tm1a(EUCOMM)Wtsi>
- Tulp4 (TUB like protein 4): Tulp4<tm1a(KOMP)Wtsi>/Tulp4<+> PMID:38115643
